# Buprenorphine

Organism: Homo sapiens
Source: Harmonizome dataset CTD Gene-Chemical Interactions
Set type: chemical
Association: gene-chemical associations by manual literature curation
Measurement: association by literature curation

A morphinane alkaloid that is 7,8-dihydromorphine 6-O-methyl ether in which positions 6 and 14 are joined by a -CH2CH2- bridge, one of the hydrogens of the N-methyl group is substituted by cyclopropyl, and a hydrogen at position 7 is substituted by a 2-hydroxy-3,3-dimethylbutan-2-yl group. (Chemical Entities of Biological Interest Ontology, CHEBI_3216)

Genes (14):
- BDNF (brain derived neurotrophic factor)
- CREB1 (cAMP responsive element binding protein 1)
- CYP2C8 (cytochrome P450 family 2 subfamily C member 8)
- CYP2D6 (cytochrome P450 family 2 subfamily D member 6 (gene/pseudogene))
- CYP3A4 (cytochrome P450 family 3 subfamily A member 4)
- MAPK1 (mitogen-activated protein kinase 1)
- MAPK3 (mitogen-activated protein kinase 3)
- NTRK2 (neurotrophic receptor tyrosine kinase 2)
- OPRD1 (opioid receptor delta 1)
- OPRK1 (opioid receptor kappa 1)
- OPRL1 (opioid related nociceptin receptor 1)
- OPRM1 (opioid receptor mu 1)
- PRKACA (protein kinase cAMP-activated catalytic subunit alpha)
- UGT1A1 (UDP glucuronosyltransferase family 1 member A1)

Link: http://ctdbase.org/detail.go?type=chem&acc=D002047
